# increased skeletal muscle satellite cell proliferation

Organism: Mus musculus
Source: Mouse Genome Informatics, Mammalian Phenotype annotations of single-gene genotypes

increase in the expansion rate of a skeletal muscle satellite cell population by cell division

Genes whose perturbation gives this phenotype (1):
- 2310065F04Rik (RIKEN cDNA 2310065F04 gene): 2310065F04Rik<tm1.1Boet>/2310065F04Rik<tm1.1Boet> PMID:32960481

Identifier: MP:0031323
Parent terms: is a increased cell proliferation; is a abnormal skeletal muscle satellite cell proliferation
